microRNA set: GO0009052 pentose phosphate shunt non oxidative branch
Species: Homo sapiens
Database: miEAA, miRWalk GO mature

microRNAs (18):
- hsa-miR-378a-5p
- hsa-miR-1-3p
- hsa-miR-615-3p
- hsa-miR-484
- hsa-miR-148b-3p
- hsa-miR-124-3p
- hsa-miR-191-5p
- hsa-miR-106b-3p
- hsa-miR-373-3p
- hsa-let-7b-5p
- hsa-miR-331-3p
- hsa-miR-34a-5p
- hsa-miR-935
- hsa-miR-149-5p
- hsa-miR-30c-5p
- hsa-miR-26a-5p
- hsa-miR-30e-5p
- hsa-miR-92a-3p
